Set: 697
Species: Homo sapiens
Database: Harmonizome dataset Achilles Cell Line Gene Essentiality Profiles
Description: Human B cell precursor leukemia; established from the bone marrow of a 12-year-old boy with acute lymphoblastic leukemia (cALL) at relapse in 1979. (BRENDA Tissue and Enzyme Source Ontology, BTO_0001969)
Set type: cell line
Association: gene-cell line associations by sensitivity of cell line to gene knockdown
Measurement: relative cell proliferation

Increased fitness (270):
GFPT1, HDAC10, MTHFR, TONSL, PI4KA, TMOD1, CASP7, APOBEC3H, ATP6V0A4, TUSC3, PSMA6, GPR27, ELAVL1, ATR, IRX5, TNFRSF10D, H2AC11, SCN5A, SFN, SPRYD7, NAA15, HMGN1, PI4KAP2, PPT2, GRAP,
SAMD4B, PNPLA8, MAP3K12, TUBD1, LILRA2, RABL3, FETUB, ANXA8L1, P3H2, IL7R, ZFYVE9, GPAT4, SLC39A4, UNC5C, SNRPB2, PTPRC, H2AC16, IL17C, KCTD6, PRG2, GNS, SUOX, ABO, AGBL2, NUDT6,
PLK3, SLC6A18, ARSL, OSR2, ANKRD29, ESCO1, AHCTF1, PSMD8, ZNF696, OTX2, GTPBP1, MORC3, ZNF41, PREX1, RAB34, DHFR, PPP3CB, GATAD2A, LAMA2, HCK, TARBP1, SSTR1, ZFHX3, CHD6, UBA52,
SLC9A2, KDM1A, FTH1P3, B3GNT4, LOC286297, SCUBE3, CFLAR, CDH5, PCBP1, CREG1, TRIM54, CASR, RC3H2, OXSM, CHRM4, CYP2D6, RSPO3, ENPP6, MIS18BP1, APLP1, TRIP4, PSMB7, OR7C2, LIG4, THBS3,
ZNF655, KLRA1P, PSMB5, NUP98, H2AC12, ARHGEF25, PTP4A2, FANCD2, TRAFD1, PTAFR, ST3GAL3, TMEM126B, INPP5K, DHRS4L2, AAK1, PSMB6, JAK3, DDX46, P2RX7, UBXN6, ZNF12, TRPC7, NEB, SLC25A13, H2AC20,
PLD2, SHBG, ALX3, FAT4, SMAD5, ECEL1, TRPM6, SNAPIN, H2AC7, DHRS4L1, SOX6, PLEKHA5, KHDRBS2, MAP3K13, G3BP2, TPTE, HNRNPU, IRX6, RPN1, MC5R, RARA, HIVEP1, ZNF747, STK38L, CDCA8,
MAGED1, DDB2, PHPT1, HTR7, SLC26A3, BOK, NFYB, GNGT2, NDUFB10, RECQL4, HOXD13, NID1, DDX24, TESK2, ALPG, SNRPA, ATOH7, IRAK4, SAE1, UPF1, PITRM1, HSD3BP4, OGT, PPIA, ZFP62,
ADRA1B, NOXA1, L3MBTL4, PCSK9, TUBA1A, SLC35B1, ZNF791, KRAS, KIF1C, NDUFB8, WNT7B, HOXC11, TFAP2A, DHRS4, OVCA2, NCOA4, PBX2, GMIP, SMAD9, ARHGAP17, SRPK1, MBD3, H3C10, FBN2, GRK2,
H2AC8, REPIN1, UBA2, UBQLN4, ZBTB16, ALDH3B2, LARGE2, UBE2F, KATNB1, PPFIA3, C14orf39, BAG2, RUFY1, SF3B3, RBP5, UFC1, ZNF160, TOP2A, MAP3K4, EPX, RPL22, CSGALNACT1, PPP1R16A, SLC36A2, AIFM3,
H2AC13, CSF1, PPP6C, UGT2B17, TRIM31, TNPO2, BTAF1, FUT6, NPHP4, SLC35E1, SLC4A5, ZNF282, EZR, PSMD13, H2AX, SP4, G6PC2, VAPA, OAZ1, DPP4, ST8SIA1, POLR2J4, SOX14, FAM120A, SLC25A22,
ONECUT2, LRP11, RAD23A, CXCR2, EN2, PARP12, GAPDHS, TBC1D8, RAB22A, CLASP2, DEFB1, NUP155, UGGT1, PTBP1, HECW2, TICAM2, HPR, CNNM1, STAMBPL1, DNAI7

Decreased fitness (305):
SEC23B, ZNF234, TRIM27, STX6, SACS, ADGRG6, CLTA, RAB3A, TSPOAP1, APBB3, ZWILCH, CHRFAM7A, CD58, IMPACT, DNM1P46, MAN2A1, TCERG1L, PITPNM1, RAB15, KRT6A, LTBP4, RGS1, TMED7, MAPRE2, ADGRE5,
SORCS2, ATXN7, SLC5A3, ACOT12, ITGA9, HLA-DPA1, CRNN, CD72, CBLL2, NHLH2, CD302, ATP10A, SMAD2, IKZF2, LYRM7, EDN1, ITGAL, PCSK4, UHMK1, IL21, IGFBP6, PSAP, EBF1, PSKH2, PDK2,
MBNL1, OPN1LW, PLPP1, CPNE3, PRDX6, SLC6A16, DGCR2, CETP, DRG2, LGI1, RWDD2A, TRAIP, PGRMC2, CEACAM6, STARD8, CPA6, NCLN, HNRNPR, DRD2, PDCL, RASGRP2, ZNF433, LY75-CD302, LCK, KCTD3,
MICU1, HNRNPH3, CCND3, CASP8, AKAP3, CHRNB2, PDIK1L, HRG, CDC14C, CHI3L1, SLC39A1, RAB6B, DCN, ESX1, DNAJC6, GSDME, KRT28, PHF6, DICER1, ADAM9, PLK2, EPHB1, MOCS2, SYT10, PCDHGA5,
SFXN1, HLA-DRB6, ANXA1, RHCE, WNT9B, MDK, ITGA6, WFDC10B, RHO, TACC3, DSG1, PTGFR, TCEA3, ENPP5, ZNF25, NAV3, KPNA3, KIR2DS2, INPP5F, UBE3A, DEPP1, HAAO, CAMKV, DCP1A, TARDBP,
C6orf118, PKMYT1, ZNF513, PADI3, MSH2, SPINK1, STX12, SNRPA1, ARAP3, VHLL, TRPV3, GPR174, HDAC8, AZIN1, BIRC8, IRF4, TRIM60, TNFRSF17, KRT1, CNTFR, BCR, RRAGC, KDM5D, MFNG, ST8SIA2,
PLEKHG1, WDR90, PHLPP1, TTLL1, CST11, BCL7C, KIR3DL3, POP5, GABRB3, PCSK1, OR10A2, CLCA2, PTGR1, EPM2A, KIR2DL4, ACOT2, APBB1, PECAM1, IL2RA, DEGS1, MPO, FBLN1, SOS1, SLC6A7, KIR3DX1,
TRIM17, MYO18A, OR3A3, OR1N2, AFF1, KRT6C, ADAMTSL4, ABAT, MEST, AASDHPPT, SEC22C, VANGL1, OR2H1, HARS2, SPATS2L, MYL4, PTGR2, OR7G2, CTPS2, TDRD9, VTA1, SLC9A8, PARP8, TATDN2, AP3B1,
LPAR3, FOXD3, SENP5, PLPP4, SULT1C4, CELF2, EXO1, MAPKAPK2, MAD1L1, ISL1, METTL14, USP49, S100A10, SGPL1, IFNA10, CYP17A1, BTK, OIT3, SLC25A4, NUMA1, SH3TC1, CCR8, SEC24D, MAB21L2, GAK,
PCDHGA11, PCDHA4, KIR3DS1, TXNDC17, UBE2J1, LSAMP, PIGK, FAHD1, ZMYM1, KCNK10, FCRLA, MAST4, SLC34A1, UROD, PLSCR4, KCNJ15, KRT6B, RARB, KRT4, RLF, MLKL, PPP1R3F, ABCC11, HMGCS2, ZBTB24,
EEF1D, CLXN, RYR2, ACOX3, SATL1, MAPT, IP6K3, U2SURP, DRP2, PRKDC, PPM1D, TPM2, AIRE, DRD4, GLP2R, GNG7, NFATC3, AMDHD2, ERCC8, MXD4, SPINK2, TRIP6, OR10A5, NSRP1, HLA-DRB4,
MDM2, FGD4, HCFC2, STRN4, BAAT, PLSCR3, GPM6B, MXRA5, SCGB1A1, RDH5, JMJD1C, ADAM23, DDX19B, TSHZ2, EDA, SLCO2A1, FAF2, OR10R2, NAAA, LAMP1, SLCO4A1, LEFTY1, DSG4, ZNF347, MYO1A,
MDM4, SPPL2A, PSME1, CNOT7, SDR16C5
